GO term: developmental process
Species: Canis lupus familiaris
Database: Gene Ontology annotations
Description: A biological process whose specific outcome is the progression of an integrated living unit: an anatomical structure (which may be a subcellular structure, cell, tissue, or organ), or organism over time from an initial condition to a later condition.
Identifier: GO:0032502
Parent terms: is a biological_process
Child terms with annotated genes: developmental process involved in reproduction (365); anatomical structure morphogenesis (998); abscission (1); developmental maturation (111); developmental induction (9); dedifferentiation (2); anatomical structure arrangement (6); developmental growth (94); anatomical structure formation involved in morphogenesis (377); anatomical structure development (2512); cellular developmental process (1735); anatomical structure regression (6); maintenance of cell number (25)
Aspect: biological process
Further genes annotated only to more specific terms: 2754
Evidence codes: IBA biological aspect of ancestor; IEA electronic annotation

Genes annotated directly: involved in, IEA (32):
HAND2 ASCL5 MAST2 SLC12A5 RARRES2 HAND1 TBX4 SMAD9 IL11RA COMT SOX10 CHRDL2 MSC ASCL4 TBX5 SMAD5 MAST1 SMAD3 SOX21 A0A8I3NCT1 BMP6 PNLDC1 ACVR2A BMP5 SMAD1
RB1 LOC119874537 PPARGC1A IL6R A0A8I3NIL3 CHRDL1 ACVR2B

Genes annotated directly: involved in, IBA; IEA (13):
FIGLA, A0A8I3N2A5, MKKS, TWIST2, FERD3L, SLC7A6OS, PTF1A, TCF23, TOMT, TCF24, TCF15, TWIST1, TCF21
